Organism: Rattus norvegicus
Source: Rat Genome Database disease ontology annotations
Evidence codes: ISO sequence orthology

Genes annotated directly (1):
- Uqcrfs1 (ubiquinol-cytochrome c reductase, Rieske iron-sulfur polypeptide 1): ISO from ClinVar; ISO from OMIM

Disease: Mitochondrial Complex III Deficiency Nuclear Type 10
Identifier: DOID:9000693
Synonyms: MC3DN10
Parent terms: is a mitochondrial complex III deficiency
